# Olfr75-ps1

Organism: Mus musculus
Source: miEAA, miRTarBase mature

microRNAs (1):
mmu-miR-375-3p
